Organism: Homo sapiens
Source: Enrichr library PheWeb 2019
Set type: genes mapped to variants associated with a trait
Resource: http://pheweb.sph.umich.edu/

Genes (28):
NRCAM, ZRANB2, OLIG3, SYT1, NAV3, FAM13C, CDKN2A, PRKN, USH1C, CDKN2B, ALCAM, ETV1, AC023469.1, CAMK2D, ABCC8, DERA, ATP11A, LRP1B, AFG1L, PKIA, NKD1, PCDH19, TRIB2, EPHA7, DHX35,
RP11-145E5.5, GGTLC2, SNX3

Gene list: Disorders of parathyroid gland
